flagellated sperm motility
Canis lupus familiaris, Gene Ontology annotations

The directed, self-propelled movement of a cilium (aka flagellum) that contributes to the movement of a flagellated sperm.

Identifier: GO:0030317
Synonyms: flagellated sperm movement; sperm flagellum movement; sperm flagellum movement involved in flagellated sperm motility; sperm flagellum movement involved in flagellated sperm movement
Parent terms: is a cilium-dependent cell motility; is a cilium movement involved in cell motility; is a sperm motility
Child terms with annotated genes: sperm flagellum assembly (38)
Aspect: biological process
Evidence codes: IBA biological aspect of ancestor; IEA electronic annotation; ISS sequence or structural similarity

Genes annotated directly (1):
- TEKT1 (tektin 1): involved in, IEA; ISS

Genes annotated directly: involved in, IBA; IEA (15):
DRC7, DNAH1, EFCAB9, SPEM1, EFHB, CATSPERE, SPMIP10, TTLL8, QRICH2, TTLL3, IQUB, DRC4, DNAAF6, CATSPER3, TTC21A

Genes annotated directly: involved in, IEA (63):
- CFAP107 (cilia and flagella associated protein 107)
- CFAP251 (cilia and flagella associated protein 251)
- CIMIP2A (ciliary microtubule inner protein 2A)
- CATSPER2 (cation channel sperm associated 2)
- TEKT3 (tektin 3)
- RIBC1 (RIB43A domain with coiled-coils 1)
- CFAP77 (cilia and flagella associated protein 77)
- AKAP3 (A-kinase anchoring protein 3)
- GK2 (glycerol kinase 2)
- DRC5 (dynein regulatory complex subunit 5)
- SEPTIN12 (septin 12)
- RIBC2 (RIB43A domain with coiled-coils 2)
- A0A8I3NRS6
- ING2 (inhibitor of growth family member 2)
- TBC1D21 (TBC1 domain family member 21)
- TNP1 (transition protein 1)
- LRRC23 (leucine rich repeat containing 23)
- A0A8I3MY17
- CFAP44 (cilia and flagella associated protein 44)
- ARMC12 (armadillo repeat containing 12)
- AKAP4 (A-kinase anchoring protein 4)
- MNS1 (meiosis specific nuclear structural 1)
- CFAP95 (cilia and flagella associated protein 95)
- CFAP276 (cilia and flagella associated protein 276)
- LOC119881789 (profilin-4)
- CFAP65 (cilia and flagella associated protein 65)
- TSSK4 (testis specific serine kinase 4)
- TMEM217 (transmembrane protein 217)
- CFAP161 (cilia and flagella associated protein 161)
- CFAP43 (cilia and flagella associated protein 43)
- CFAP68 (cilia and flagella associated protein 68)
- HOATZ (HOATZ cilia and flagella associated protein)
- SPACA9 (sperm acrosome associated 9)
- SPMIP9 (sperm microtubule inner protein 9)
- TEKTL1 (tektin like 1)
- SPMIP6 (sperm microtubule inner protein 6)
- SPMIP11 (sperm microtubule inner protein 11)
- TSSK6 (testis specific serine kinase 6)
- TEKTIP1 (tektin bundle interacting protein 1)
- BBOF1 (basal body orientation factor 1)
- CEP78 (centrosomal protein 78)
- ZMYND12 (zinc finger MYND-type containing 12)
- PIERCE2 (piercer of microtubule wall 2)
- SLC9B2 (solute carrier family 9 member B2)
- CIMIP2C (ciliary microtubule inner protein 2C)
- CFAP52 (cilia and flagella associated protein 52)
- TUBB4B (tubulin beta 4B class IVb)
- PRSS55 (serine protease 55)
- TEKT5 (tektin 5)
- DUSP21 (dual specificity phosphatase 21)
- ATP2B4 (ATPase plasma membrane Ca2+ transporting 4)
- CFAP90 (cilia and flagella associated protein 90)
- CFAP210 (cilia and flagella associated protein 210)
- ENKUR (enkurin, TRPC channel interacting protein)
- DNAAF11 (dynein axonemal assembly factor 11)
- SPMIP8 (sperm microtubule inner protein 8)
- EFHC2 (EF-hand domain containing 2)
- NME7 (NME/NM23 family member 7)
- CABS1 (calcium binding protein, spermatid associated 1)
- PACRG (parkin coregulated)
- TEKT4 (tektin 4)
- CFAP20 (cilia and flagella associated protein 20)
- ADCY3 (adenylate cyclase 3)

Genes annotated directly: involved in, IBA (5):
- LZTFL1 (leucine zipper transcription factor like 1)
- NME8 (NME/NM23 family member 8)
- SPAG8 (sperm associated antigen 8)
- TMEM232 (transmembrane protein 232)
- TXNDC2 (thioredoxin domain containing 2)

Genes annotated directly: involved in, IEA; IBA (4):
- A0A8I3PT12
- CATSPERZ (catsper channel auxiliary subunit zeta)
- CATSPER1 (cation channel sperm associated 1)
- CATSPER4 (cation channel sperm associated 4)

Further genes annotated to more specific terms (25):
- SPAG6 (sperm associated antigen 6)
- CFAP157 (cilia and flagella associated protein 157)
- CFAP206 (cilia and flagella associated protein 206)
- DRC9 (dynein regulatory complex subunit 9)
- MEIG1 (meiosis/spermiogenesis associated 1)
- ARMC2 (armadillo repeat containing 2)
- LRRC46 (leucine rich repeat containing 46)
- DZIP1 (DAZ interacting zinc finger protein 1)
- YIF1B (Yip1 interacting factor homolog B, membrane trafficking protein)
- CCDC181 (coiled-coil domain containing 181)
- TTLL5 (tubulin tyrosine ligase like 5)
- CCDC146 (coiled-coil domain containing 146)
- CFAP54 (cilia and flagella associated protein 54)
- DNAH12 (dynein axonemal heavy chain 12)
- CEP131 (centrosomal protein 131)
- TTC12 (tetratricopeptide repeat domain 12)
- CFAP97D1 (CFAP97 domain containing 1)
- SPEF2 (sperm flagellar 2)
- CFAP61 (cilia and flagella associated protein 61)
- DNAH7 (dynein axonemal heavy chain 7)
- DNAH3 (dynein axonemal heavy chain 3)
- A0A8I3RSS6
- IFT81 (intraflagellar transport 81)
- TPGS1 (tubulin polyglutamylase complex subunit 1)
- CFAP47 (cilia and flagella associated protein 47)
